# PMC6995078-13045 2020 844 MOESM10 ESM.xlsx-DDR genes-Gene refGene DDR1

Organism: Homo sapiens
Source: Enrichr library Rummagene kinases
Set type: gene sets mined from supplementary tables of open-access papers
Resource: https://rummagene.com/

Genes (20):
- MSH3 (mutS homolog 3)
- FANCC (FA complementation group C)
- REV1 (REV1 DNA directed polymerase)
- RTEL1 (regulator of telomere elongation helicase 1)
- XRCC4 (X-ray repair cross complementing 4)
- FANCI (FA complementation group I)
- PARP1 (poly(ADP-ribose) polymerase 1)
- LIG1 (DNA ligase 1)
- EME2 (essential meiotic structure-specific endonuclease subunit 2)
- POLQ (DNA polymerase theta)
- EXO1 (exonuclease 1)
- BRCA1 (BRCA1 DNA repair associated)
- PNKP (polynucleotide kinase 3'-phosphatase)
- RIF1 (replication timing regulatory factor 1)
- SHPRH (SNF2 histone linker PHD RING helicase)
- TP53BP1 (tumor protein p53 binding protein 1)
- BRCA2 (BRCA2 DNA repair associated)
- POLN (DNA polymerase nu)
- UIMC1 (ubiquitin interaction motif containing 1)
- PMS1 (PMS1 homolog 1, mismatch repair system component)

Study: PMC6995078
